Organism: Schizosaccharomyces pombe
Source: Gene Ontology annotations
Aspect: molecular function
Evidence codes: IEA electronic annotation

Genes annotated directly (2):
- gpa1 (G-protein alpha subunit): enables, IEA
- gpa2 (heterotrimeric G protein alpha-2 subunit Gpa2): enables, IEA

GO term: G-protein beta/gamma-subunit complex binding
Binding to a complex of G-protein beta/gamma subunits.
Identifier: GO:0031683
Parent terms: is a protein-containing complex binding
